YAP3 (Yap3p)
Saccharomyces cerevisiae, TFLink, small- and large-scale evidence

Targets (291):
TAF1, CAJ1, FCF2, ABP140, URA1, PTR2, PUS7, TIF11, MDY2, LSB3, VRG4, SDH4, VPS4, HRD3, OAR1, RPL41A, UFD4, UBC9, PEX19, SOL2, SDS22, TSC13, FMP27, TIR2, BUD21,
NET1, RPT6, PCI8, SEC39, RRP43, CBR1, HSP10, EXO84, SIF2, URB1, AIM33, TY1B-A, MNN1, LIP5, SPC2, CBS2, UTP14, FUS1, KRI1, ARG4, ALG13, MCX1, KRE1, TOA1, MPS3,
WTM1, UTH1, BOP2, APL5, PRP16, RPL42B, TUB1, NOP8, INO80, FIT3, MRP49, AGA2, PEP3, BBC1, IXR1, IRC24, PUB1, RPL42A, NOP15, NOP10, ERG3, MET17, ATP18, TDH2, LPX1,
MFA1, RIB3, RAD53, BRE2, RMD6, NOP53, RPS1A, ARN2, ERR2, BAR1, ATG34, HMLALPHA1, SPA2, ULS1, IOC4, RPP0, LTV1, EXO70, SDT1, TOM7, ENT1, RPS27B, ALD2, MCA1, SAD1,
RPL37A, MRT4, RIM11, TDH3, TY3A-G, CYT2, IKI1, PYK2, RPS4A, PIR1, SDS3, NOG2, NOP4, RRT8, RDS3, ROK1, FAR7, CCC1, DSK2, RPL29, SAS10, VMA16, MUM2, CTF8, FOL3,
CHO1, RPL33A, AOS1, TOS6, AKR2, HAP2, MVD1, RNR4, MEK1, ELO2, NIS1, RPL4B, UTR4, ALD3, MTC3, CAM1, PAU11, SNF3, PHO5, SED1, TIP1, RME1, STE3, TFG2, MRPL24,
VMA2, PRY2, MRPL6, YAP3, IPP1, RPL3, LAP2, PMI40, DBF20, INN1, OAC1, SAG1, GDH1, SAM2, SRP14, YBT1, PHM6, PRR1, RPC10, ATH1, VTC3, FAF1, BAT1, SFI1, URA4,
DMA2, SPT5, FUN26, MRP4, BMH2, USO1, HHF1, PXR1, YIP4, BUD27, YIH1, ADH5, COS12, PRM9, MCT1, ILV6, ATG40, HMRA1, AIM36, TAZ1, MF(ALPHA)2, VTC2, LYS21, KAR1, DAP1,
GPX1, TFG1, EBP2, RPL24B, RIB4, LEU1, RBD2, STE6, ISW2, RBK1, ICT1, THR1, OST5, RPS30A, CIS3, SPL2, CSR1, CYM1, DIF1, TIR1, RPL8B, VPS54, PLC1, RPS30B, GCN1,
RLF2, DAT1, ABP1, RPA34, VPS55, CTF13, RGA1, ADO1, STE2, VPS45, PSH1, TOP3, RPS11B, OXA1, CTI6, ENV9, GEP5, STB5, RPB10, MIX17, CDC9, YCH1, SRL1, TIP20, LYS1,
POL2, RPL27A, MATALPHA1, FIG1, CYS3, IRC20, RPE1, SVS1, YSP3, TIM10, TDH1, ISU2, NOP1, WWM1, TPK2, DJP1, AGA1, CHS7, YPS1, TSC10, WTM2, PGA3, MFA2, GAS2, HEM3,
SPT4, EFT1, MDH2, ERG9, MUP3, LEU2, DIC1, MRPL4, MRL1, ALD5, ICS3, ASR1, TCB1, MRPS8, MF(ALPHA)1, BAT2
